RNF135
Homo sapiens, miEAA, NPInter mature

microRNAs (17):
- hsa-miR-1178-3p
- hsa-miR-135a-5p
- hsa-miR-135b-3p
- hsa-miR-154-3p
- hsa-miR-217-5p
- hsa-miR-30a-3p
- hsa-miR-30b-3p
- hsa-miR-30c-1-3p
- hsa-miR-30d-3p
- hsa-miR-30e-3p
- hsa-miR-31-3p
- hsa-miR-3200-3p
- hsa-miR-374a-3p
- hsa-miR-4269
- hsa-miR-4279
- hsa-miR-576-3p
- hsa-miR-600
